Organism: Homo sapiens
Source: Harmonizome dataset HMDB Metabolites of Enzymes
Set type: metabolite
Association: protein-metabolite associations by manual literature curation
Measurement: association by literature curation

Genes (34):
APOA1, APOA4, APOA5, APOB, APOC3, APOE, CD36, CEL, CES1, CETP, CPT1A, CPT1B, CPT2, DGAT1, DGAT2, LIPA, LIPC, LIPE, LIPF, LIPG, LPL, MGLL, MOGAT1, MOGAT2, MOGAT3,
MTTP, P4HB, PLB1, PNLIP, PNLIPRP1, PNLIPRP2, PNPLA3, PNPLA4, SLC27A1

Gene set: TG(24:1(15Z)/14:0/24:1(15Z))
Link: http://www.hmdb.ca/metabolites/HMDB51917
